SC-28676 (SATB1)
Homo sapiens, Harmonizome dataset NURSA Protein Complexes

Set type: protein complex
Association: protein-protein complex associations by identification of protein in complex recovered using IP-MS
Measurement: protein complex by immuno-precipitation followed by mass spectrometry

Genes (132):
ACTA1, ACTB, ACTC1, ADAM7, ALYREF, ANP32D, ARHGEF12, BDH2, C4B, CBX3, CCT4, CLASP2, CLTC, CNTNAP4, COIL, DCD, DDB1, DDX17, DDX18, DDX21, DDX5, DDX50, DDX52, DHX15, DHX9,
DKC1, DYNLL2, EFTUD2, EIF2S1, ELOA, EPRS1, EXOSC8, FBL, FBLL1, GAPDH, GPSM1, GTF2H1, H1-1, H2AC8, H2BC10, H4C16, HNRNPA0, HNRNPA1, HNRNPA2B1, HNRNPA3, HNRNPAB, HNRNPD, HNRNPF, HNRNPL, HNRNPR,
HNRNPU, HSP90AA1, HSPA1B, HSPA6, HSPA8, KIF23, KIFC1, KPNB1, LIG3, MAP1B, MATR3, MDC1, MKI67, MYH9, NHP2, NOLC1, NONO, NOP2, NOP56, NPM1, PARP1, PCBP1, PDCD11, POLDIP3, POLR1A,
POLR1G, POLR2H, PRKDC, PRPF40A, PRPF8, PWP2, RACGAP1, RARS1, RBBP4, RBBP6, RBMXL1, RFC1, RFC2, RFC3, RFC4, RFC5, RPL10A, RPL11, RPL12, RPL13, RPL23A, RPL31, RPL4, RPL7, RPL7A,
RPL8, RPLP0, RPLP1, RPLP2, RRP1, SF3B3, SFPQ, SNRNP200, SNRPD3, SRP14, TAF10, TBL3, TCOF1, THOC6, TLR4, TOP1, TOP1MT, TOP2A, TOP2B, TUBA1B, TUBA3E, TUBB, TUBB2B, TUBB4B, U2AF1,
U2AF2, UBTF, VIM, WDR36, XRCC1, XRCC6, ZNF326
